Organism: Homo sapiens
Source: Enrichr library DisGeNET
Set type: genes associated with a disease
Resource: https://www.disgenet.org

Genes (39):
ABCG2, AKR1C3, AR, BCL2, BGLAP, BMP7, CSF2, E2F1, EGF, EGFR, ERBB2, ERBB3, FOLH1, FOXA1, FSD1, FSD1L, GLIPR1, HDAC9, IL6, KLF6, KLK3, MAGEA11, MIR133B, NKX3-1, NPEPPS,
NUSAP1, PCA3, PIK3CA, PIK3CB, PIK3CD, PIK3CG, PLAG1, PROS1, PSAT1, PTGS2, RNU1-1, SOX9, SRD5A1, TP53

Gene list: Prostate cancer recurrent
